RPSAP19 (Homo sapiens): relations recorded in curated interaction databases

RPSAP19 interacts with EWSR1 (BioGRID) [PMID 24999758]; PLEKHA4 (BioGRID) [PMID 31091453].